Organism: Mus musculus
Source: Mouse Genome Informatics, Mammalian Phenotype annotations of single-gene genotypes

Genes whose perturbation gives this phenotype (10):
- Bmp4 (bone morphogenetic protein 4): Bmp4<tm1Blh>/Bmp4<+> PMID:11722794
- Foxc1 (forkhead box C1): Foxc1<tm1Blh>/Foxc1<tm1Blh> PMID:9635428; Foxc1<tm1Blh>/Foxc1<+> PMID:10767326
- Foxe3 (forkhead box E3): Foxe3<dyl>/Foxe3<+> PMID:17064680; Foxe3<tm1Pca>/Foxe3<tm1Pca> PMID:17064680; Foxe3<tm1Pca>/Foxe3<+> PMID:17064680
- Frem2 (Fras1 related extracellular matrix protein 2): Frem2<em1Hali>/Frem2<em2Hali> PMID:30802441
- Lgr4 (leucine-rich repeat-containing G protein-coupled receptor 4): Lgr4<Gt(LST020)Byg>/Lgr4<Gt(LST020)Byg> PMID:18424556
- Mitf (melanogenesis associated transcription factor): Mitf<mi-tg>/Mitf<mi-tg> PMID:8402531
- Pax6 (paired box 6): Pax6<Sey-Dey>/Pax6<+> PMID:103464; Pax6<Sey-Neu>/Pax6<+> PMID:12714618; Pax6<tm1Gfs>/Pax6<tm1Gfs> PMID:11983873; 1 more
- Pxdn (peroxidasin): Pxdn<mhdakta048>/Pxdn<mhdakta048> PMID:24895407
- Slc24a5 (solute carrier family 24, member 5): Slc24a5<tm1Lex>/Slc24a5<tm1Lex> PMID:18424845
- Tim (translocation induced circling mutation): Tim<T(4;17)3Lws>/Tim<+> PMID:9922387

Further genes annotated to more specific terms (2):
- Foxc2 (forkhead box C2)
- Lmx1b (LIM homeobox transcription factor 1 beta)

Phenotype: iris hypoplasia
decrease in the number of normal cells in normal arrangement in the iris, typically resulting in decreased size
Identifier: MP:0006226
Synonyms: hypoplastic iris
Parent terms: is a abnormal iris morphology
Child terms with annotated genes: iris stroma hypoplasia (4)
